# positive regulation of protein oxidation (GO:1904808)

Organism: Homo sapiens
Source: miEAA, GO Annotations indirect mature

microRNAs (37):
hsa-miR-10a-3p, hsa-miR-1270, hsa-miR-129-5p, hsa-miR-1298-5p, hsa-miR-130b-5p, hsa-miR-202-5p, hsa-miR-2117, hsa-miR-2909, hsa-miR-296-3p, hsa-miR-3124-3p, hsa-miR-3180-5p, hsa-miR-337-3p, hsa-miR-371a-5p, hsa-miR-371b-5p, hsa-miR-372-5p, hsa-miR-373-5p, hsa-miR-4273, hsa-miR-4531, hsa-miR-4677-5p, hsa-miR-4683, hsa-miR-4753-3p, hsa-miR-4768-5p, hsa-miR-5002-5p, hsa-miR-513c-5p, hsa-miR-514b-5p,
hsa-miR-520a-5p, hsa-miR-525-5p, hsa-miR-5571-5p, hsa-miR-590-3p, hsa-miR-616-5p, hsa-miR-620, hsa-miR-659-3p, hsa-miR-6739-3p, hsa-miR-6809-3p, hsa-miR-6833-3p, hsa-miR-7156-5p, hsa-miR-7850-5p
